# abnormal midbrain roof plate morphology

Organism: Mus musculus
Source: Mouse Genome Informatics, Mammalian Phenotype annotations of single-gene genotypes

any structural anomaly of the mesencephalic roof plate, including the caudal and rostral part of the midbrain roof

Genes whose perturbation gives this phenotype (2):
- Ap3b1 (adaptor-related protein complex 3, beta 1 subunit): Ap3b1<pe>/Ap3b1<pe> PMID:3584547
- st (shaker-short): st/st

Further genes annotated to more specific terms (35):
- Cd247 (CD247 antigen)
- Chrnb2 (cholinergic receptor nicotinic beta 2 subunit)
- Dyrk1a (dual-specificity tyrosine phosphorylation regulated kinase 1a)
- En1 (engrailed 1)
- En2 (engrailed 2)
- Fgf17 (fibroblast growth factor 17)
- Fgf8 (fibroblast growth factor 8)
- Fgfr1 (fibroblast growth factor receptor 1)
- Fkrp (fukutin related protein)
- Foxb1 (forkhead box B1)
- Gbx2 (gastrulation brain homeobox 2)
- Gli3 (GLI-Kruppel family member GLI3)
- Ireb2 (iron responsive element binding protein 2)
- Kat6b (K(lysine) acetyltransferase 6B)
- Kcnq2 (potassium voltage-gated channel, subfamily Q, member 2)
- Lmx1b (LIM homeobox transcription factor 1 beta)
- Lrp6 (low density lipoprotein receptor-related protein 6)
- Magee2 (MAGE family member E2)
- Mid1 (midline 1)
- Ngfr (nerve growth factor receptor (TNFR superfamily, member 16))
- Otx1 (orthodenticle homeobox 1)
- Otx2 (orthodenticle homeobox 2)
- Pax2 (paired box 2)
- Pax5 (paired box 5)
- Pdzd8 (PDZ domain containing 8)
- Pomgnt1 (protein O-linked mannose beta 1,2-N-acetylglucosaminyltransferase)
- Pou4f2 (POU domain, class 4, transcription factor 2)
- Strbp (spermatid perinuclear RNA binding protein)
- Suz12 (SUZ12 polycomb repressive complex 2 subunit)
- Tal2 (T cell acute lymphocytic leukemia 2)
- Tenm2 (teneurin transmembrane protein 2)
- Tfap2d (transcription factor AP-2, delta)
- Unc5c (unc-5 netrin receptor C)
- Vac14 (Vac14 homolog (S. cerevisiae))
- Wnt1 (WNT family member 1)

Identifier: MP:0006103
Synonyms: abnormal mesencephalon roof plate morphology
Parent terms: is a abnormal midbrain morphology
Child terms with annotated genes: abnormal tectum morphology (36)
